Organism: Homo sapiens
Source: ChEA3 tissue library, fibroblast
Content: genes co-expressed with the factor in samples of this tissue

Co-expressed genes (300):
PRRC2A, ATXN2L, SYMPK, PRR12, ATN1, CIC, SRRM2, REXO1, MTA1, ACIN1, RAVER1, ZMIZ2, SF1, SCAF1, INTS1, CNOT3, SRCAP, POLR2A, CAPN15, PCNX3, DGKZ, NCOR2, MGRN1, SCRIB, NACC1,
ZDHHC8, PRKCSH, LLGL1, PTBP1, PPP6R1, SF3A2, UPF1, KMT2D, NEURL4, CHERP, CPSF7, U2AF2, STRN4, PLCG1, BAG6, GRK2, MED25, MINK1, CARM1, INPPL1, CEP170B, TRRAP, NDOR1, NLGN2, SRRT,
KHSRP, MLLT1, GANAB, HIRA, CDC42BPB, ZNF865, HCFC1, LENG8, TMEM94, ATXN7L3, DOT1L, PBX2, BCL9L, FBRS, ZBTB12, ANAPC2, CLUH, ERF, CLSTN1, CLASRP, CASKIN2, ZNF512B, RPTOR, ANKRD52, SPINDOC,
EIF4G1, SYNGAP1, DLG4, TMEM259, CCAR2, DCAF15, ILF3, CPSF1, KDM2A, PPP1R12C, SEC16A, SNRNP70, SNRNP200, RAB11FIP3, HNRNPUL1, SKI, DNM2, GSK3A, PHRF1, MARK2, FBRSL1, ZNF598, FBXL19, PRKACA, TAF1C,
RABL6, CSNK1D, TNPO2, WIZ, HNRNPUL2-BSCL2, TRAF7, MYO9B, RAPGEF1, AP2A1, SF3A1, RAI1, SAMD4B, ACTN4, GCN1, ZC3H7B, SELENON, UBTF, DAG1, TNRC18, TTYH3, MEGF8, ARHGEF1, SH2B1, ATP2A2, CIZ1,
GIGYF1, PLCB3, PELP1, C15orf62, DHX37, SUPT6H, BAHD1, BCAR1, ARHGDIA, DGCR2, TCF3, DDX39B, WDTC1, PIEZO1, EPN1, RTEL1-TNFRSF6B, TNK2, NELFB, USF2, EDC4, RHOT2, PTMS, KDM4B, DVL3, PTPRF,
ATP13A1, POM121C, TELO2, NUMA1, FLNA, GGA3, MLLT6, GLYR1, CAD, BTBD2, SBNO2, PRPF8, CDH24, ATG2A, ARHGAP23, SYVN1, TAF15, MAST2, MARK4, LRCH4, VARS1, ULK1, CSNK1G2, MAML1, RERE,
FOXP4, PTPN23, ZC3H18, VAV2, GTF2H4, TEX14BP, SREBF2, PLXNA1, DLST, ARHGAP33, TRIM28, MIDN, TAOK2, CRTC2, WDR6, MOGS, AGRN, SETD1A, NPLOC4, SAFB, ABL1, MYH9, HTT, ARFGAP1, MED15,
SCAMP4, MEN1, PLXNB2, CLPTM1, PCBP2, KLC2, SLC2A4RG, FLII, SMARCA4, HDAC7, CNOT12, INO80E, DENND4B, KLF16, CTDNEP1, MED12, PI4KA, ARHGEF17, SMARCD1, SRC, NHSL3, PACS1, TBC1D10B, APP, VARS2,
MDC1, ARHGEF11, RECQL4, DHX34, SLC4A2, RRBP1, CABIN1, MAPKAPK2, ZNF687, XAB2, MED24, CREBBP, SART1, SMG5, MICAL3, ZNF592, DHX38, NFE2L1, PNPLA6, SYDE1, INF2, SGSM2, CTB-50L17.10, SUPT5H, MAP7D1,
UBALD1, KLHL17, CACTIN, POM121, AP2A2, HDAC10, PPARD, LASP1, HNRNPL, RANGAP1, SENP3, PRRC2B, KAT2A, AP3D1, CHTF18, FAM193B, ARHGAP39, CTC-281F24.5, PSMD3, DAB2IP, SCAP, PPP1R9B, XPO6, ANO8, LIMK1,
MPRIP, PLEKHM2, PTPA, RP11-1212A22.1, FZR1, RAB35, CLCN7, ABCA2, HGS, EML3, ZDHHC5, GRAMD1A, HNRNPUL2, POLD1, CROCC, HNRNPA0, GNA12, GPR107, LONP1, GAK, MIGA2, AXIN1, CRAMP1, SETD1B, ARAP3

Transcription factor: KMT2B (lysine methyltransferase 2B)
